Disease: papilloma
Species: Homo sapiens
Database: Alliance of Genome Resources disease annotations
Description: A cell type benign neoplam that is composed of epithelial tissue on papillae of vascularized connective tissue.
Identifier: DOID:2615
Synonyms: papillomas; papillomatoses; papillomatosis
Parent terms: is a cell type benign neoplasm; is a squamous cell neoplasm
Child terms with annotated genes: recurrent respiratory papillomatosis (13); focal nonepidermolytic palmoplantar keratoderma (2); choroid plexus papilloma (1); skin papilloma (32); inverted papilloma (4)
Evidence codes: IDA direct assay; IEA electronic annotation; IEP expression pattern; IMP mutant phenotype

Associated genes (6):
- CDKN1A (cyclin dependent kinase inhibitor 1A): marker, IEP PMID:11684723
- PLA2G4A (phospholipase A2 group IVA): marker via orthology, IEA based on Pla2g4a (Rno)
- PTGES (prostaglandin E synthase): marker via orthology, IEA based on Ptges (Rno)
- PTGS2 (prostaglandin-endoperoxide synthase 2): implicated, IMP PMID:19736197
- SERPINA3 (serpin family A member 3): marker, IEP PMID:16273852
- TAP1 (transporter 1, ATP binding cassette subfamily B member): implicated, IDA PMID:10618282

Further genes annotated to more specific terms (48):
CCL20, CD274, CIB1, CTLA4, CXCR4, FOXP3, GSDMB, HGF, HLA-DQB1, HLA-DRB1, IFNA6, IL10, IL12B, IL2, IL21, IL32, IL4, IL6, IL7, KDR, KIR2DS1, KIR2DS5, KIR3DS1, KLRK1, KRT16,
MYD88, NCR1, NLRP1, NLRP3, PDCD1, PTPN11, PTPN6, RHOH, SERPINF1, TGFB1, TLR2, TLR3, TLR4, TLR7, TLR8, TLR9, TMC6, TMC8, TNF, TNFRSF18, TP53, TRPV3, VEGFA
